Organism: Drosophila melanogaster
Source: Gene Ontology annotations
Aspect: biological process
Evidence codes: IBA biological aspect of ancestor; IDA direct assay; IMP mutant phenotype

Genes annotated directly (2):
- Dis3l2 (Dis3 like 3'-5' exoribonuclease 2): involved in, IDA PMID:27974621; IBA
- Regnase-1 (Regnase 1): involved in, IMP PMID:31195914

Further genes annotated to more specific terms (6):
- Cul3 (Cullin 3)
- Dora (Dorado)
- EloB (Elongin B)
- EloC (Elongin C)
- lncRNA:marge (long non-coding RNA:marge)
- UbcE2M (NEDD8-conjugating enzyme UbcE2M)

GO term: miRNA catabolic process
The chemical reactions and pathways resulting in the breakdown of miRNA, microRNA, a class of single-stranded RNA molecules of about 21-23 nucleotides in length, which regulates gene expression.
Identifier: GO:0010587
Synonyms: microRNA catabolic process
Parent terms: is a RNA catabolic process; is a miRNA metabolic process
Child terms with annotated genes: target-directed miRNA degradation (6)
